Priapism
Homo sapiens, Harmonizome dataset DisGeNET Gene-Disease Associations

A peripheral vascular disease characterized by blood trapped in the penis that is unable to drain. (Human Disease Ontology, DOID_9286)

Link: https://www.disgenet.org/browser/0/1/0/C0033117
Set type: disease
Association: gene-disease associations curated from genetic association studies
Measurement: genetic association by data aggregation from genome-wide association and other genetic association studies

Genes (22):
ACKR3, ADRA1A, ADRA2B, BCL2, BRS3, CXCR6, EDNRA, G6PD, GLA, GPR42, HBB, KL, LPAR2, MDM2, NOS1, NOS3, OR2AG1, PDE5A, PRKCD, SLC4A1, SSTR4, TGFB1
